Organism: Mus musculus
Source: Mouse Genome Informatics, Mammalian Phenotype annotations of single-gene genotypes

Genes whose perturbation gives this phenotype (4):
- Chrna1 (cholinergic receptor nicotinic alpha 1 subunit): Chrna1<tm1Klee>/Chrna1<tm1Klee> PMID:20498043
- Mapk6 (mitogen-activated protein kinase 6): Mapk6<tm1Melo>/Mapk6<tm1Melo> PMID:19805361
- Chat (choline O-acetyltransferase): Chat<tm1Fhg>/Chat<tm1Fhg> PMID:12533614; Chat<tm1.1Jrs>/Chat<tm1.1Jrs> PMID:12441053
- Stac3 (SH3 and cysteine rich domain 3): Stac3<tm1a(KOMP)Wtsi>/Stac3<tm1a(KOMP)Wtsi> PMID:23818578

Phenotype: carpoptosis
paralysis of the extensors of the wrist and fingers; most often caused by a lesion of the radial nerve
Identifier: MP:0005162
Synonyms: carpoptosia; drop hand; drop wrist; wrist drop
Parent terms: is a paralysis
